# iminoglycinuria

Organism: Mus musculus
Source: Alliance of Genome Resources disease annotations
Evidence codes: IEA electronic annotation

A renal tubular transport disease characterized by impaired renal tube reabsorption of proline, hydroxyproline and glycine and elevated urine levels of the imino acids and glycine that has material basis in homozygous mutation in SLC36A2 on chromosome 5q33.1 combined with either heterozygous mutation in SLC6A20 gene on chromosome 3p21.31 or homozygous mutation in SLC6A19 on chromosome 5p15.33.

Associated genes (1):
- Slc36a2 (solute carrier family 36 (proton/amino acid symporter), member 2): implicated via orthology, IEA based on SLC36A2 (Hsa)

Identifier: DOID:0112265
Parent terms: is a digenic disease; is a renal tubular transport disease
